# longitudinal smooth muscle

Organism: Homo sapiens
Source: Harmonizome dataset TISSUES Text-mining Tissue Protein Expression Evidence Scores
Set type: tissue
Association: protein-tissue associations from automated text-mining of biomedical literature
Measurement: association by text-mining

The outer layer of the muscular coat. (BRENDA Tissue and Enzyme Source Ontology, BTO_0005214)

Genes (104):
- TAC1 (tachykinin precursor 1)
- CDK5RAP1 (CDK5RAP1 mitochondrial tRNA methylthiotransferase)
- NTS (neurotensin)
- VIP (vasoactive intestinal peptide)
- TAS2R10 (taste 2 receptor member 10)
- P2RX1 (purinergic receptor P2X 1)
- MYLK3 (myosin light chain kinase 3)
- SOCS2 (suppressor of cytokine signaling 2)
- SCN3B (sodium voltage-gated channel beta subunit 3)
- PPP1R14A (protein phosphatase 1 regulatory inhibitor subunit 14A)
- SLC8A2 (solute carrier family 8 member A2)
- IRAG1 (inositol 1,4,5-triphosphate receptor associated 1)
- INSL6 (insulin like 6)
- KNG1 (kininogen 1)
- GRP (gastrin releasing peptide)
- TRPC7 (transient receptor potential cation channel subfamily C member 7)
- TACR2 (tachykinin receptor 2)
- TACR1 (tachykinin receptor 1)
- DNAH8 (dynein axonemal heavy chain 8)
- DAPK3 (death associated protein kinase 3)
- GUCY2C (guanylate cyclase 2C)
- NPR1 (natriuretic peptide receptor 1)
- PPP1R12A (protein phosphatase 1 regulatory subunit 12A)
- HRH3 (histamine receptor H3)
- KCNJ9 (potassium inwardly rectifying channel subfamily J member 9)
- CALCA (calcitonin related polypeptide alpha)
- CCK (cholecystokinin)
- MLN (motilin)
- CNOT2 (CCR4-NOT transcription complex subunit 2)
- MMEL1 (membrane metalloendopeptidase like 1)
- LAP3 (leucine aminopeptidase 3)
- ATP2B4 (ATPase plasma membrane Ca2+ transporting 4)
- LAMA5 (laminin subunit alpha 5)
- CRHR2 (corticotropin releasing hormone receptor 2)
- TBXA2R (thromboxane A2 receptor)
- HTR3A (5-hydroxytryptamine receptor 3A)
- NMU (neuromedin U)
- HOXA4 (homeobox A4)
- GAL (galanin and GMAP prepropeptide)
- BHLHE22 (basic helix-loop-helix family member e22)
- KMT2A (lysine methyltransferase 2A)
- F2R (coagulation factor II thrombin receptor)
- MYLK (myosin light chain kinase)
- NPY (neuropeptide Y)
- SLC25A19 (solute carrier family 25 member 19)
- ADRB1 (adrenoceptor beta 1)
- ADCYAP1 (adenylate cyclase activating polypeptide 1)
- SLC18A3 (solute carrier family 18 member A3)
- P2RY2 (purinergic receptor P2Y2)
- SST (somatostatin)
- IL17C (interleukin 17C)
- CSN3 (casein kappa)
- ADCY2 (adenylate cyclase 2)
- RNPEP (arginyl aminopeptidase)
- LXN (latexin)
- MLYCD (malonyl-CoA decarboxylase)
- HM13 (histocompatibility minor 13)
- MLNR (motilin receptor)
- SCTR (secretin receptor)
- P4HTM (prolyl 4-hydroxylase, transmembrane)
- KCNH2 (potassium voltage-gated channel subfamily H member 2)
- EDNRA (endothelin receptor type A)
- NANP (N-acetylneuraminic acid phosphatase)
- KCNJ5 (potassium inwardly rectifying channel subfamily J member 5)
- KEL (Kell metallo-endopeptidase (Kell blood group))
- TRPV1 (transient receptor potential cation channel subfamily V member 1)
- PRKG1 (protein kinase cGMP-dependent 1)
- CRYGD (crystallin gamma D)
- FLOT1 (flotillin 1)
- P2RY6 (pyrimidinergic receptor P2Y6)
- CNR1 (cannabinoid receptor 1)
- UCP1 (uncoupling protein 1)
- EDN1 (endothelin 1)
- NKX2-5 (NK2 homeobox 5)
- ASL (argininosuccinate lyase)
- NME3 (NME/NM23 nucleoside diphosphate kinase 3)
- HRH1 (histamine receptor H1)
- ANPEP (alanyl aminopeptidase, membrane)
- PDYN (prodynorphin)
- ADRB2 (adrenoceptor beta 2)
- KCNJ3 (potassium inwardly rectifying channel subfamily J member 3)
- ATP2A1 (ATPase sarcoplasmic/endoplasmic reticulum Ca2+ transporting 1)
- MARK3 (microtubule affinity regulating kinase 3)
- BDKRB1 (bradykinin receptor B1)
- SERPINB3 (serpin family B member 3)
- CLDN11 (claudin 11)
- ARHGEF12 (Rho guanine nucleotide exchange factor 12)
- CALM3 (calmodulin 3)
- CALM2 (calmodulin 2)
- CALM1 (calmodulin 1)
- SCN5A (sodium voltage-gated channel alpha subunit 5)
- PLA2G1B (phospholipase A2 group IB)
- PTK7 (protein tyrosine kinase 7 (inactive))
- ACHE (acetylcholinesterase (Yt blood group))
- NLE1 (notchless homolog 1)
- ADRA1A (adrenoceptor alpha 1A)
- ADRB3 (adrenoceptor beta 3)
- P2RX3 (purinergic receptor P2X 3)
- SCN3A (sodium voltage-gated channel alpha subunit 3)
- ARHGEF1 (Rho guanine nucleotide exchange factor 1)
- ASS1 (argininosuccinate synthase 1)
- HTR1A (5-hydroxytryptamine receptor 1A)
- SCN2A (sodium voltage-gated channel alpha subunit 2)
- PAEP (progestagen associated endometrial protein)
